# iic

Organism: Homo sapiens
Source: Harmonizome dataset GeneRIF Biological Term Annotations
Set type: biological term
Association: gene-biological term associations from literature-supported statements describing functions of genes
Measurement: association by literature curation

Genes (9):
COL1A1 MYH10 MYH14 MYH9 SLC34A1 SLC34A3 TRPM6 TRPM7 VWF
